Organism: Homo sapiens
Source: DisGeNET, all sources
Class: Mental or Behavioral Dysfunction

Score 0.3 or more (2):
FOXP2, BCL11A

Score 0.1 to 0.3 (58):
GRN, FUS, PSEN1, TREM2, C9orf72, ATP1A2, CD247, CSF1R, TIMM8A, FOXG1, GCK, IL2RA, IL2RB, INS, PDX1, KCNJ11, KCNQ2, MAPT, MECP2, PLAGL1, PRNP, PTPN2, SLC2A1, SMPD1, STAT3,
STAT4, ABCC8, TBP, NKX2-1, TYROBP, UBE3A, VCP, XPA, XRCC4, EPM2A, PLA2G6, GPAA1, SQSTM1, ATP6AP2, TREX1, TARDBP, COG4, CHMP2B, AUTS2, PTPN22, FOXP1, TBK1, SPG21, TMEM106B, TTC19,
HYMAI, SNX14, AARS2, ANKRD55, EBF3, ZFP57, NHLRC1, CHCHD10

Score below 0.1, mostly text-mined (11):
- AFP (alpha fetoprotein)
- APOE (apolipoprotein E)
- APP (amyloid beta precursor protein)
- CTNNB1 (catenin beta 1)
- GRIN2A (glutamate ionotropic receptor NMDA type subunit 2A)
- SLC6A3 (solute carrier family 6 member 3)
- TFPI (tissue factor pathway inhibitor)
- PHLDA2 (pleckstrin homology like domain family A member 2)
- SRPX2 (sushi repeat containing protein X-linked 2)
- APTX (aprataxin)
- PCAT2 (prostate cancer associated transcript 2)

Disease: Apraxias
UMLS: C0003635
